Transcription factor: OTX1 (orthodenticle homeobox 1)
Species: Homo sapiens
Database: ChEA3 tissue library, fibroblast
Content: genes co-expressed with the factor in samples of this tissue

Co-expressed genes (300):
RP11-603B13.1, ZNF971P, WEE2, OR52M2P, MAGEA11, PHB1P17, TBC1D29P, CYP11B2, RP1-300I2.2, MCIDAS, CCDC63, DSCR4, AC098826.5, OR7E121P, GOLGA8CP, HM190170.1, MAGEB16, CCDC187, RP4-555N2.4, MGAT2P2, MYO5BP2, RP11-294C11.1, GLYATL3, OR2M4, SPPL2C,
RP11-314A15.2, OR6B2, LRIT2, MROH2A, UGT2B26P, OR5M8, OR11H4, RNASE9, PVALEF, OR4A43P, USP17L18, ANKRD26P2, AC012075.1, IGHV1OR15-3, TARS2P1, DUX4L25, FNDC3CP, RP11-775A1.2, RP13-977E11.1, CTD-2343P13.1, CRYAA, NKX6-3, RP11-61D1.3, PRSS58, OR4A46P,
RP11-810K23.10, RP3-492P14.2, OR52E6, CH507-236L23.4, RP11-638L3.2, RP1-272E8.2, RP11-402P6.15, AC092646.1, ZNF285CP, RP11-81M19.1, OR4C9P, TSPY3, C7orf33, KRTAP10-5, BECN1P2, TRIM43CP, SSU72L2, OR10T2, CT45A2, RP11-500M10.1, OR4K1, UGT2B25P, ANHX, OR2M5, ZNF831,
OR1X5P, RP11-983G14.2, RP11-554D14.1, GSTA7P, IL22RA2, RP11-983G14.5, SPATA31D2P, EIF2AP4, MS4A8, OR4G1P, WBP1LP1, AC006022.4, AP001425.14, FAM90A5, RP11-813N20.2, CEACAM18, AGGF1P4, CLDN25, CCDC166, IGHV3-57, CTD-2564P9.3, MTND2P11, FAM90A14, IFNWP18, OR4C14P,
AC062016.3, CBLN4, OR4V1P, AC016908.1, AC016907.2, IGHV3-42, IGKV1-37, OR4A18P, OR13C8, RP11-589F4.2, RP11-127H13.1, RP11-59E19.3, IGHEP1, SLITRK2, CICP18, OR6C74, AC079776.6, MAGEA7P, OR5L2, GCSHP1, CSHL1, OR7E8P, REXO1L12P, RP11-368M16.10, VN1R9P,
KRTAP12-2, FAM90A6P, SPEM2, MTCYBP20, DUX4L20, DUX4L22, DUX4L23, DUX4L24, TSPY10, RP11-60C6.3, RAC1P8, OR7E25P, RP11-266I3.9, RP11-646J21.7, KRTAP4-6, VN1R96P, RP11-91K8.4, SLC38A8, SALL4P2, GTF2IP3, TNP2, GUCA2B, OR4D11, PGBP, RP11-321E2.8,
OR9A1P, CTC-344H19.6, MTND4P34, GHC-602D8.2, TRIM49D2, OR1G1, RP11-342M3.2, AC007115.3, DUX4L16, AC069513.1, NXNP1, RP11-68L18.2, RP11-659P15.2, PRR20C, STATH, KNOP1P5, RP11-90K18.1, FAM90A24, RP11-126O22.4, AC073135.8, CICP6, VN1R5, FOXD4L4, CLDN17, CXCR2P1,
FAM90A27P, THAP12P5, OR9L1P, RP11-382F24.1, AC079355.1, LCN6, RP11-1360M22.2, RP11-810K23.6, ABCC8, NIPA2P1, PPP1R26P4, OR4D7P, EXOGP1, FGF3, UGT2A3, RP11-536C10.20, PTCD2P2, AC103564.6, NMNAT1P2, SCGB1D1, EIF4BP4, AC111200.7, TGM7, BSNDP4, EDAR,
AGGF1P5, DUX4L35, TCP10L3, GOLGA6B, TUBA3GP, RP13-266I11.1, RP11-404F10.6, OR2Y1, SIGLEC28P, RESP18, APOBEC1, KCNK4, FAM47B, WNT1, ZDHHC20P4, CLEC19A, TRPC7, MRGPRX4, CENPUP1, GPR6, PPP1R14BP5, SLC9B1P2, POM121L8P, SLC22A24, GGT3P,
LRIT1, TACC1P1, SFTPA1, ZNF705EP, ZNF209P, KRABD5P1, CTD-2557P19.4, CH507-210P18.3, UBTFL5, NLRP13, SLC22A8, TDRD5, LIPF, RP11-545A16.3, GAS2L1P2, SERPINA4, RP11-119H12.3, CALCA, TAS2R62P, RIOK3P1, RP11-216M21.4, CTD-2318O12.1, TUBA3C, KRT37, VSTM2B,
TRIML1, RP4-614C10.3, ACTRT1, MYO1A, RP11-335L23.2, SLC2A3P2, OSBPL9P4, MAGEC3, REG1B, RP11-203F10.1, RP11-399D15.1, ZNF299P, DRD5P2, MTND5P27, SLC17A3, SNX18P14, CTC-235G5.2, KDM4E, ELOA3P, ZNF648, CEACAMP3, CCNB2P1, MTCYBP29, C1QL2, TRGV10,
SAPCD2P4, RP11-536P16.5, RECQL4, SERTM2, SLC6A1, OR10AD1, RP11-453D21.1, RP11-81M19.3, NAT8, AL589743.1, RP11-521C20.1, RP5-1052M9.1, REXO1L5P, DDX11, POU3F4, MTND5P18, PPP4R3C, SYT9, PKN3, ZAN, NAP1L4P2, RPS2P25, MTCO1P1, RP11-25D10.2, RP11-312A15.1
